Disease: progressive myoclonus epilepsy 1B
Species: Xenopus laevis
Database: Alliance of Genome Resources disease annotations
Description: An Unverricht-Lundborg syndrome that has material basis in homozygous or compound heterozygous mutation in the PRICKLE1 gene on chromosome 12q12.
Identifier: DOID:0111448
Synonyms: Epilepsy, progressive myoclonic 1B; EPM1B; Pme with Ataxia; PRICKLE1-RELATED CONDITION; PRICKLE1-related progressive myoclonic epilepsy with ataxia; PRICKLE1-related progressive myoclonus epilepsy with ataxia
Parent terms: is a autosomal recessive disease; is a Unverricht-Lundborg syndrome; is a Ataxia
Evidence codes: IEA electronic annotation

Associated genes (2):
- prickle1.L (prickle planar cell polarity protein 1 L homeolog): implicated via orthology, IEA based on PRICKLE1 (Hsa)
- prickle1.S (prickle planar cell polarity protein 1 S homeolog): implicated via orthology, IEA based on PRICKLE1 (Hsa)
